midbrain development
Homo sapiens, Gene Ontology annotations

The process whose specific outcome is the progression of the midbrain over time, from its formation to the mature structure. The midbrain is the middle division of the three primary divisions of the developing chordate brain or the corresponding part of the adult brain (in vertebrates, includes a ventral part containing the cerebral peduncles and a dorsal tectum containing the corpora quadrigemina and that surrounds the aqueduct of Sylvius connecting the third and fourth ventricles).

Identifier: GO:0030901
Synonyms: mesencephalon development
Parent terms: is a animal gross anatomical part developmental process; part of brain development
Child terms with annotated genes: substantia nigra development (44); cell proliferation in midbrain (3); corpora quadrigemina development (1); midbrain morphogenesis (2); midbrain dopaminergic neuron differentiation (14)
Aspect: biological process
Evidence codes: IBA biological aspect of ancestor; IEA electronic annotation; IGI genetic interaction; ISS sequence or structural similarity; TAS traceable author statement

Genes annotated directly (6):
- TAF1 (TATA-box binding protein associated factor 1): involved in, IGI with UniProtKB:Q1LYC2 (occurs in embryo) PMID:26637982
- OTX2 (orthodenticle homeobox 2): involved in, TAS PMID:15705863
- FOXB1 (forkhead box B1): involved in, ISS; IEA
- WNT1 (Wnt family member 1): involved in, ISS; IEA
- OTX1 (orthodenticle homeobox 1): involved in, IBA
- KDM2B (lysine demethylase 2B): involved in, ISS; IEA

Genes annotated directly: involved in, IEA (7):
- WLS (Wnt ligand secretion mediator)
- LRP6 (LDL receptor related protein 6)
- UQCRQ (ubiquinol-cytochrome c reductase complex III subunit VII)
- WNT3A (Wnt family member 3A)
- CTNNB1 (catenin beta 1)
- WNT5A (Wnt family member 5A)
- CMA1 (chymase 1)

Genes annotated directly: involved in, ISS (4):
- FGFR2 (fibroblast growth factor receptor 2)
- KDM7A (lysine demethylase 7A)
- PITX3 (paired like homeodomain 3)
- SHH (sonic hedgehog signaling molecule)

Further genes annotated to more specific terms (55):
- ACTB (actin beta)
- ATP5PB (ATP synthase peripheral stalk-membrane subunit b)
- ATP5PF (ATP synthase peripheral stalk subunit F6)
- BASP1 (brain abundant membrane attached signal protein 1)
- CALM1 (calmodulin 1)
- CALM2 (calmodulin 2)
- CALM3 (calmodulin 3)
- CASP5 (caspase 5)
- CCDC14 (coiled-coil domain containing 14)
- CDC42 (cell division cycle 42)
- CKB (creatine kinase B)
- CNP (2',3'-cyclic nucleotide 3' phosphodiesterase)
- COX6B1 (cytochrome c oxidase subunit 6B1)
- CSNK1D (casein kinase 1 delta)
- DYNLL1 (dynein light chain LC8-type 1)
- FGF9 (fibroblast growth factor 9)
- FZD1 (frizzled class receptor 1)
- FZD3 (frizzled class receptor 3)
- FZD6 (frizzled class receptor 6)
- G6PD (glucose-6-phosphate dehydrogenase)
- GLUD1 (glutamate dehydrogenase 1)
- GNB4 (G protein subunit beta 4)
- H2BC12L (H2B clustered histone 12 like)
- HSPA5 (heat shock protein family A (Hsp70) member 5)
- INA (internexin neuronal intermediate filament protein alpha)
- LDHA (lactate dehydrogenase A)
- LMX1A (LIM homeobox transcription factor 1 alpha)
- MAG (myelin associated glycoprotein)
- MAOB (monoamine oxidase B)
- MAPKAP1 (MAPK associated protein 1)
- NDRG2 (NDRG family member 2)
- NDUFS3 (NADH:ubiquinone oxidoreductase core subunit S3)
- NR4A2 (nuclear receptor subfamily 4 group A member 2)
- PADI2 (peptidyl arginine deiminase 2)
- PLP1 (proteolipid protein 1)
- POTEE (POTE ankyrin domain family member E)
- RAC1 (Rac family small GTPase 1)
- RAD1 (RAD1 checkpoint DNA exonuclease)
- RHOA (ras homolog family member A)
- RYK (receptor like tyrosine kinase)
- S100A1 (S100 calcium binding protein A1)
- SEC16A (SEC16 homolog A, endoplasmic reticulum export factor)
- SIRT2 (sirtuin 2)
- SUDS3 (SIN3A corepressor complex component SDS3)
- SYNGR3 (synaptogyrin 3)
- SYPL2 (synaptophysin like 2)
- TTBK1 (tau tubulin kinase 1)
- WNT2 (Wnt family member 2)
- WNT3 (Wnt family member 3)
- WNT9B (Wnt family member 9B)
- YWHAE (tyrosine 3-monooxygenase/tryptophan 5-monooxygenase activation protein epsilon)
- YWHAH (tyrosine 3-monooxygenase/tryptophan 5-monooxygenase activation protein eta)
- YWHAQ (tyrosine 3-monooxygenase/tryptophan 5-monooxygenase activation protein theta)
- ZNF148 (zinc finger protein 148)
- ZNF430 (zinc finger protein 430)
